Cell type: B cell, fallopian tube
Species: Homo sapiens
Database: Human Reference Atlas ASCT+B tables
Located in: lamina propria of Fallopian tube intramural segment; lamina propria of Fallopian tube isthmus; lamina propria Fallopian tube ampulla; lamina propria of Fallopian tube infundibulum; lamina propria of Fallopian tube fimbria
Organ: fallopian tube
References: https://doi.org/10.1016/j.celrep.2021.108978

Gene markers (1):
- CD79A (CD79a molecule)
